Gene set: cell growth
Species: Homo sapiens
Database: Harmonizome dataset GO Biological Process Annotations 2015
Description: The process in which a cell irreversibly increases in size over time by accretion and biosynthetic production of matter similar to that already present. (Gene Ontology, GO_0016049)
Link: http://amigo.geneontology.org/amigo/term/GO:0016049
Set type: biological process

Genes (111):
NRP1, CCNG1, SGMS1, LEFTY1, IL7R, GDF9, BDNF, ATP6V0E1, CADM1, MEX3C, ERBIN, NDEL1, NLGN3, RPTOR, SEMA3F, ITGAV, ABL1, CAV3, ULK2, ACTA1, TGFB2, ATAD3A, PAK4, NRP2, XRN2,
NOP58, GATA4, LAMTOR1, IQGAP1, SLC9A6, MYOCD, TGFB3, COBL, MTOR, DVL1, RAPH1, VCL, RRAGC, PPP3CB, EPB41L5, RARG, PRMT2, SOX9, USP9X, TGFB1, SHBG, AGTR2, DCX, CAMK2D, SEC61A1,
SLIT2, SLIT3, MAP1B, ROS1, SEMA3A, AR, ULK1, SLC9A1, NDNF, TGFBR2, PRKCZ, BCL2, LAMB2, ATP6V0E2, ADRA1A, PDGFB, ARIH2, AGT, MAPT, MAP2K4, IL6, KMT2D, EMP1, DDX5, LEFTY2,
P3H1, TNN, ITGB1, MTPN, EMP3, TGFBR3, DGKD, RASGRP4, CDK5, ENTPD5, POU4F2, POU4F3, LHX2, EDN1, CYFIP1, BIN3, LAMTOR2, ADRA1B, CDKL3, ENOX2, PAK5, SLC3A2, AURKA, NOTCH2, APP,
NDRG4, SLIT1, EMX1, SOCS5, SEMA7A, CACNA1A, NUPR1, ITGB3, NDN, NUBP1, DCLK1
